Organism: Xenopus laevis
Source: Alliance of Genome Resources disease annotations
Evidence codes: IEA electronic annotation

Associated genes (2):
- gls.S (glutaminase S homeolog): implicated via orthology, IEA based on GLS (Hsa)
- gls.L (glutaminase L homeolog): implicated via orthology, IEA based on GLS (Hsa)

Disease: CASGID syndrome
A syndrome characterized by an elevated glutamate to glutamine ratio and impaired intellectual development with the variable features of infantile cataract, skin abnormalities, seizures, and progressive spastic quadriplegia that has material basis in heterozygous mutation in the GLS gene, which encodes glutaminase, on chromosome 2q32.
Identifier: DOID:0061156
Synonyms: CASGID; infantile cataract, skin abnormalities, glutamate excess, and impaired intellectual development
Parent terms: is a autosomal dominant disease; is a intellectual disability; is a syndrome; is a cataract; is a Skin Abnormalities; is a amino acid metabolic disorder
